CORUM Protein Complexes
Organism: Homo sapiens
Source: Harmonizome
Proteins participating in complexes by manual literature curation

ACTB, EMD, LMNA, LMNB1, NMI, SPTAN1 (Emerin architectural complex)
RAD21, SMC1A, SMC3 (Smcb-Smcd-PW29 complex)
DERL1, GEMIN4, SYVN1 (Retrotranslocation complex)
BRCA1, BRCA2, BRCC3, BABAM2, RAD51 (BRCC complex)
STK39, WNK1 (WNK1-SPAk complex)
MTX1, MTX2 (Metaxin complex)
APBA1, CASK, DLG1, LIN7A (LIN2-LIN7-SAP97-MINT1 complex)
PSMG3, PSMG4 (PAC3-PAC4 complex)
RNF20, RNF40, UBE2E1 (RNF20-RNF40-UbE2E1 complex)
RAB3A, RAPGEF4, RIMS2 (Rab3a-Rims2-Rapgef4 complex)
MCM2, MCM3, MCM4, MCM5, MCM6, MCM7 (MCM complex; A hexameric protein complex required for the initiation and regulation of DNA replication. (Gene Ontology, GO_0042555))
CCNT2, CDK9 (P-TEFb.2 complex)
MORF4L1, MRFAP1, RB1 (MAF1 complex)
CLPP, CLPX (ClpXP complex)
BMI1, PHC2, RING1, RNF2 (hPRC1L complex)
POU2F2, TLE4 (OCT2-TLE4 complex)
ACD, POT1, TERF1, TERF2, TERF2IP, TINF2 (Telosome complex)
AGO2, DICER1, NCOA6 (DICER1-NCOA6-AGO2 complex)
AR, KDM1A (AOF2-AR complex)
EPHB2, SDC2 (Sdc2-Ephb2 complex)
TAF1A, TAF1B, TAF1C, TBP (TIF-IB complex)
OXSR1, WNK1 (WNK1-OSR1 complex)
BAZ1A, SMARCA5 (WCRF complex)
ANKRD11, HDAC3 (ANCO1-HDAC3 complex)
BCL2L1, CASP8, CFLAR (MRIT complex)
ACD, POT1, TERF2, TINF2 (TIN2 complex)
ASCC1, ASCC2, ASCC3, TRIP4 (hASC-1 complex)
ORC2, ORC3, ORC4, ORC6, XRCC5, XRCC6 (Ku-ORC complex)
BARD1, BRCA1 (HUIC complex)
GTF2E1, GTF2E2 (TFIIE complex)
